Gene list: HP_MICRODONTIA
Species: Homo sapiens
Database: MSigDB 2026.2.Hs, Human Phenotype Ontology
Description: Microdontia. Decreased size of the teeth, which can be defined as a mesiodistal tooth diameter (width) more than 2 SD below mean. Alternatively, an apparently decreased maximum width of tooth. [https://orcid.org/0000-0002-9338-3017, PMID:19125428]
Exact source: HP:0000691

Members (185):
ADNP ANAPC1 ARID1B ARL6 ATP6V0A2 ATP6V1B2 B3GALT6 B3GAT3 BAZ1B BBIP1 BBS1 BBS10 BBS12 BBS2 BBS4 BBS5 BBS7 BBS9 BCL11B BUD23 C1R C1S CACNA1C CCDC47 CDH11
CDH3 CDK13 CEP19 CEP290 CFAP418 CHST3 CHSY1 CKAP2L CLIP2 CNTNAP2 CTCF DLX3 DNAJC21 DNAJC30 DPF2 DYNC2LI1 EDA EDA2R EDAR EDARADD EIF4H ELN ERCC1 ERCC4 ERCC6
ERCC8 EVC EVC2 EYA1 FAM20C FBXO28 FGF10 FGF3 FGFR1 FGFR2 FGFR3 FKBP6 FOXC1 GHR GJA1 GJA5 GJA8 GJB2 GLI1 GRB10 GREM2 GTF2I GTF2IRD1 GTF2IRD2 H4C5
HEPHL1 HIVEP2 HS2ST1 IDUA IFT122 IFT140 IFT172 IFT27 IFT43 IFT52 IFT74 IKBKG IRF6 ITPR3 KAT6B KCTD1 KDM6A KDM6B KIAA0753 KMT2D LAMA3 LAMB3 LEF1 LIMK1 LMBRD2
LRP6 LTBP3 LZTFL1 MAPK1 MAPRE2 MAU2 MBD5 MCOLN1 MED12 METTL27 MKKS MKS1 MLXIPL MSX1 NCF1 NECTIN1 NFIX NHP2 NOP10 NPHP1 ORC1 P4HB PAX9 PCGF2 PCNT
PIGA PIGF PIGL PIK3C2A PIK3R1 PITX2 PLXNA1 PLXND1 PRIM1 PRKACA PRKACB PRKD1 PTBP1 PYCR1 RBBP8 RBSN RECQL4 REV3L RFC2 RHOA RMRP SATB2 SCAPER SCLT1 SCNM1
SDCCAG8 SEC23A SIX1 SLC25A24 SMARCA2 SMARCAL1 SMC3 SMOC2 SNRPN SRCAP STX1A SUMO1 TBL2 TCF12 TFAP2A TGFA TM2D3 TMCO1 TMEM270 TONSL TP63 TRIM32 TRPS1 TTC8 TWIST2
UBE3B UBR1 VPS37D WDPCP WDR19 WDR35 WDR4 WNT10A WNT10B ZFX
